# PMC2842081__F1

Organism: Homo sapiens
Source: Harmonizome dataset PFOCR Pathway Figure Associations 2023
Set type: pathway

Telomeres: protecting chromosomes against genome instability (Pathway Figure Optical Character Recognition, )

Genes (8):
ATR, WRN, DKC1, ATM, POT1, TERT, BLM, TPP1

Study: PMC2842081
Link: https://pfocr.wikipathways.org/figures/PMC2842081__F1.html
